# Y27632

Organism: Homo sapiens
Source: DGIdb

Targets (4):
- PRKCE (protein kinase C epsilon): inhibitor; GuideToPharmacology
- ROCK2 (Rho associated coiled-coil containing protein kinase 2): inhibitor; GuideToPharmacology
- ROCK1 (Rho associated coiled-coil containing protein kinase 1): inhibitor; GuideToPharmacology
- PKN2 (protein kinase N2): inhibitor; GuideToPharmacology
